TYMP (Homo sapiens): relations recorded in curated interaction databases

TYMP interacts with AGPAT1 (BioGRID) [PMID 33961781]; ANKRD36B (BioGRID) [PMID 33961781]; APTX (BioGRID) [PMID 33961781]; ARF5 (BioGRID) [PMID 35831314]; ASCL1 (BioGRID) [PMID 33961781]; ATP6AP2 (BioGRID) [PMID 33961781]; C18orf21 (BioGRID) [PMID 33961781]; C1orf35 (BioGRID) [PMID 33961781]; CCNC (BioGRID) [PMID 33961781]; CCR1 (BioGRID) [PMID 33961781]; CDK15 (IntAct/BioGRID) [PMID 28514442, 33961781]; CERS3 (BioGRID) [PMID 33961781]; CHMP3 (BioGRID) [PMID 33961781]; COA5 (BioGRID) [PMID 33961781]; DDX19B (IntAct/BioGRID) [PMID 26186194, 28514442]; DERA (BioGRID) [PMID 26344197]; EEF2 (BioGRID) [PMID 22863883]; EIF4E (BioGRID) [PMID 22863883]; EPHA8 (BioGRID) [PMID 33961781]; ERBB2 (IntAct/BioGRID) [PMID 31980649]; ERCC3 (BioGRID) [PMID 33961781]; FAM227B (BioGRID) [PMID 33961781]; FUNDC2 (BioGRID) [PMID 33961781]; GABPA (BioGRID) [PMID 33961781]; GAPDH (BioGRID) [PMID 22863883].
TYMP interacts with GMCL1 (IntAct/BioGRID) [PMID 26186194, 28514442, 33961781]; GOT1 (BioGRID) [PMID 33961781]; GPATCH2L (IntAct/BioGRID) [PMID 28514442, 33961781]; GUCY1A1 (BioGRID) [PMID 33961781]; HCN1 (BioGRID) [PMID 33961781]; HDDC2 (BioGRID) [PMID 35831314]; HNRNPH1 (BioGRID) [PMID 26760575]; HSP90AA1 (BioGRID) [PMID 22480737]; KHDC4 (IntAct/BioGRID) [PMID 28514442, 33961781]; KLHL11 (BioGRID) [PMID 33961781]; LIAS (BioGRID) [PMID 33961781]; LINC01554 (BioGRID) [PMID 30809309]; LOXL2 (BioGRID) [PMID 31409639]; MBNL1 (BioGRID) [PMID 33961781]; MESD (IntAct/BioGRID) [PMID 32296183]; NHLRC2 (BioGRID) [PMID 31594818]; NRSN1 (BioGRID) [PMID 33961781]; NUDCD1 (BioGRID) [PMID 22863883]; OR2A4 (BioGRID) [PMID 33961781]; PCP4 (BioGRID) [PMID 33961781]; PDE4DIP (IntAct/BioGRID) [PMID 28514442, 33961781]; PHF11 (BioGRID) [PMID 33961781]; PI4KA (IntAct/BioGRID) [PMID 28514442]; PI4KAP1 (BioGRID) [PMID 33961781]; PIGT (BioGRID) [PMID 33961781].
TYMP interacts with PINK1 (BioGRID) [PMID 33961781]; POU3F3 (BioGRID) [PMID 33961781]; PPP2R2B (BioGRID) [PMID 33961781]; PRKN (BioGRID) [PMID 35256949]; PSMA3 (BioGRID) [PMID 30009671]; PTDSS1 (BioGRID) [PMID 33961781]; RAB11A (BioGRID) [PMID 33961781]; RBM24 (IntAct/BioGRID) [PMID 26186194, 28514442, 33961781]; RHBDD1 (BioGRID) [PMID 33961781]; RIGI (BioGRID) [PMID 32513696]; RIPPLY3 (BioGRID) [PMID 33961781]; RNF115 (BioGRID) [PMID 33961781]; RPS6KL1 (BioGRID) [PMID 33961781]; SARAF (BioGRID) [PMID 33961781]; SCGB1D1 (BioGRID) [PMID 33961781]; SH2D3A (BioGRID) [PMID 33961781]; SINHCAF (IntAct/BioGRID) [PMID 28514442, 33961781]; SLC25A6 (BioGRID) [PMID 33961781]; SLC37A4 (BioGRID) [PMID 33961781]; SOX2 (BioGRID) [PMID 34732716]; SSBP2 (BioGRID) [PMID 33961781]; SSUH2 (BioGRID) [PMID 33961781]; ST6GALNAC6 (BioGRID) [PMID 33961781]; ST7 (BioGRID) [PMID 33961781]; STX17 (BioGRID) [PMID 33961781].
TYMP interacts with SUSD3 (IntAct/BioGRID) [PMID 26186194, 28514442, 33961781]; SYT6 (BioGRID) [PMID 33961781]; TBC1D22B (IntAct/BioGRID) [PMID 28514442, 33961781]; TEFM (BioGRID) [PMID 33961781]; TMPRSS4 (BioGRID) [PMID 34709727]; TREX2 (BioGRID) [PMID 33961781]; UPK1A (BioGRID) [PMID 33961781]; YJU2 (IntAct/BioGRID) [PMID 26186194, 28514442, 33961781]; ZDHHC19 (BioGRID) [PMID 33961781]; ZMYND12 (IntAct/BioGRID) [PMID 32296183]; ZNF154 (BioGRID) [PMID 33961781]; ZSCAN20 (IntAct/BioGRID) [PMID 26186194, 28514442, 33961781].